# increased parathyroid adenoma incidence

Organism: Mus musculus
Source: Mouse Genome Informatics, Mammalian Phenotype annotations of single-gene genotypes

greater than the expected number of a benign epithelial neoplasm with a glandular organization arising in the parathyroid gland, occurring in a specific population in a given time period

Genes whose perturbation gives this phenotype (2):
- Cdc73 (cell division cycle 73, Paf1/RNA polymerase II complex component): Cdc73<Gt(RRE190)Byg>/Cdc73<+> PMID:28288139
- Men1 (multiple endocrine neoplasia 1): Men1<tm1.1Gfk>/Men1<+> PMID:17044021; Men1<tm2.1Gfk>/Men1<+> PMID:17044021; Men1<tm1Ctre>/Men1<+> PMID:11158604; 3 more

Identifier: MP:0003495
Parent terms: is a increased parathyroid gland tumor incidence; is a increased adenoma incidence
